Transcription factor: Irx1 (Iroquois homeobox 1)
Species: Mus musculus
Database: DoRothEA, low-confidence levels D and E
Confidence scale: A (highest, curated) to E (lowest, predicted from motifs or co-expression)

Confidence E, positive mode of regulation (27):
- Proser2 (proline and serine rich 2)
- Sfrp1 (secreted frizzled-related protein 1)
- Slco6d1 (solute carrier organic anion transporter family, member 6d1)
- Uncx (UNC homeobox)
- Crabp1 (cellular retinoic acid binding protein I)
- Folr1 (folate receptor alpha)
- Srarp (steroid receptor associated and regulated protein)
- Wnt9a (WNT family member 9A)
- Pou3f3 (POU domain, class 3, transcription factor 3)
- Irx3 (Iroquois related homeobox 3)
- Fbln2 (fibulin 2)
- Cd34 (CD34 antigen)
- Prdm16 (PR domain containing 16)
- Irx2 (Iroquois homeobox 2)
- Wfdc2 (WAP four-disulfide core domain 2)
- Vtcn1 (V-set domain containing T cell activation inhibitor 1)
- Otc (ornithine transcarbamylase)
- Six2 (sine oculis-related homeobox 2)
- Slco6c1 (solute carrier organic anion transporter family, member 6c1)
- Csn3 (casein kappa)
- Piezo2 (piezo-type mechanosensitive ion channel component 2)
- Csn1s1 (casein alpha s1)
- Otx2 (orthodenticle homeobox 2)
- Six6 (sine oculis-related homeobox 6)
- Irx5 (Iroquois homeobox 5)
- Irx4 (Iroquois homeobox 4)
- Zic4 (zinc finger protein of the cerebellum 4)
